# 15897565-Table2

Organism: Homo sapiens
Source: Harmonizome dataset GeneSigDB Published Gene Signatures
Set type: PubMedID
Association: gene-PubMedID associations by PubMedID of publication reporting gene signature
Measurement: association by data aggregation

Genes (24):
MAL SSR1 CNKSR1 PLOD2 WFS1 TSPAN13 LYPLA2 NUDT4 EXPH5 EED SRD5A1 VAPB HNMT CSTF3 ABCD3 PRKAR1B SRPRB HSPB2 SERP1 TXNDC9 YY1 DROSHA PKP4 GTF2H1

Study: PMID:15897565
Link: http://genesigdb.org/genesigdb/signaturedetail.jsp?signatureId=15897565-Table2
